Organism: Homo sapiens
Source: DSigDB
Evidence: PubChem bioassay activity

Targets (5):
- CYP1A2 (cytochrome P450 family 1 subfamily A member 2)
- CYP2C19 (cytochrome P450 family 2 subfamily C member 19): Potency 2.5119 uM
- CYP2C9 (cytochrome P450 family 2 subfamily C member 9): Potency 10.0 uM
- CYP2D6 (cytochrome P450 family 2 subfamily D member 6 (gene/pseudogene)): Potency 15.8489 uM
- MAPT (microtubule associated protein tau)

Compound: (S)-AMPA
